RPS4X (Homo sapiens): relations recorded in curated interaction databases

RPS4X interacts with AAR2 (BioGRID) [PMID 28515276]; AARS1 (HPRD) [PMID 16263121]; ABCE1 (BioGRID) [PMID 35271311]; ACE2 (BioGRID) [PMID 36057605]; ACO2 (BioGRID) [PMID 27684187]; ACTA2 (BioGRID) [PMID 22939629]; ACTB (IntAct) [PMID 15047060]; ACTG1 (HPRD) [PMID 16263121]; ACTN1 (HPRD) [PMID 16263121]; AGO1 (IntAct) [PMID 17932509]; AGO2 (IntAct) [PMID 17932509]; AGR2 (BioGRID) [PMID 30575818]; AHSA1 (BioGRID) [PMID 26693507]; AIMP2 (BioGRID) [PMID 35546148]; ALDOA (HPRD) [PMID 16263121]; ANLN (BioGRID) [PMID 31586073]; ANXA1 (IntAct) [PMID 15047060]; ANXA2 (IntAct) [PMID 15047060]; ANXA6 (IntAct) [PMID 15047060]; API5 (BioGRID) [PMID 27684187]; AR (BioGRID) [PMID 32814769]; ARAF (BioGRID) [PMID 29777862]; ARIH2 (BioGRID) [PMID 31253590]; ARPC3 (BioGRID) [PMID 9889097]; ARPC5 (HPRD) [PMID 11721045].
RPS4X interacts with ARRB2 (IntAct/BioGRID) [PMID 17620599]; ATG13 (BioGRID) [PMID 35271311]; ATG4B (BioGRID) [PMID 35271311]; ATG5 (BioGRID) [PMID 33024031]; ATP5F1A (IntAct) [PMID 15047060]; ATXN2 (IntAct) [PMID 26184334]; ATXN3 (BioGRID) [PMID 30455355]; AURKA (BioGRID) [PMID 23443559]; AURKB (BioGRID) [PMID 23443559, 31586073]; BAG1 (BioGRID) [PMID 34428256]; BAG5 (BioGRID) [PMID 32850835]; BAP1 (BioGRID) [PMID 35446349]; BCR (IntAct) [PMID 31585087]; BIRC3 (BioGRID) [PMID 30948266]; BPTF (IntAct/BioGRID) [PMID 30021884]; BRD4 (BioGRID) [PMID 31239290]; BRD7 (BioGRID) [PMID 30940648]; BRIX1 (BioGRID) [PMID 26344197]; BTF3 (BioGRID) [PMID 33644029]; BTRC (BioGRID) [PMID 36199071]; BYSL (BioGRID) [PMID 26344197, 35271311]; C1QBP (IntAct) [PMID 26184334]; CALD1 (BioGRID) [PMID 35271311]; CALM1 (BioGRID) [PMID 35271311]; CALM2 (BioGRID) [PMID 35271311].
RPS4X interacts with CALM3 (BioGRID) [PMID 35271311]; CAMK2D (IntAct/BioGRID) [PMID 21988832]; CAND1 (IntAct/BioGRID) [PMID 21145461]; CAPRIN1 (BioGRID) [PMID 35271311]; CAPZB (BioGRID) [PMID 35271311]; CASP6 (IntAct) [PMID 32814053]; CAVIN1 (BioGRID) [PMID 22939629]; CCDC8 (BioGRID) [PMID 24711643]; CCK (IntAct) [PMID 32814053]; CCL3 (BioGRID) [PMID 33961781]; CCNF (BioGRID) [PMID 33729478, 36114006]; CD4 (IntAct) [PMID 15047060]; CD81 (BioGRID) [PMID 23463506]; CDC5L (BioGRID) [PMID 22939629]; CDK2 (BioGRID) [PMID 21319273]; CDK9 (BioGRID) [PMID 17643375, 26209609, 27684187]; CDKN1A (BioGRID) [PMID 23443559]; CEP250 (BioGRID) [PMID 23443559]; CEP57 (BioGRID) [PMID 23443559]; CEP76 (BioGRID) [PMID 23443559]; CFTR (IntAct) [PMID 29924966]; CHD3 (BioGRID) [PMID 28977666]; CHD4 (BioGRID) [PMID 28977666]; CHMP4B (BioGRID) [PMID 31586073]; CHMP4C (BioGRID) [PMID 31586073].
RPS4X interacts with CIC (BioGRID) [PMID 29844126]; CIT (BioGRID) [PMID 31586073]; CMTR1 (BioGRID) [PMID 30320910]; COIL (BioGRID) [PMID 34079125]; COP1 (BioGRID) [PMID 37689310]; COPS5 (IntAct/BioGRID) [PMID 21145461]; COPS6 (IntAct/BioGRID) [PMID 21145461]; CRB1 (IntAct) [PMID 26184334]; CSAG2 (IntAct) [PMID 32761762]; CSAG3 (IntAct) [PMID 32761762]; CSNK2A1 (BioGRID) [PMID 35271311]; CSNK2A2 (BioGRID) [PMID 35271311]; CTBP1 (IntAct) [PMID 31041561]; CTBP2 (IntAct/BioGRID) [PMID 21988832]; CTCF (BioGRID) [PMID 30459231, 35271311]; CTNNB1 (BioGRID) [PMID 27684187]; CUL1 (IntAct/BioGRID) [PMID 21145461]; CUL2 (IntAct/BioGRID) [PMID 21145461]; CUL3 (IntAct/BioGRID) [PMID 21145461, 35563538]; CUL4B (IntAct/BioGRID) [PMID 21145461]; CUL5 (IntAct/BioGRID) [PMID 21145461]; CUL7 (BioGRID) [PMID 24711643]; CYLD (BioGRID) [PMID 27591049]; DCAF12 (BioGRID) [PMID 37689310]; DCAF7 (BioGRID) [PMID 37689310].
RPS4X interacts with DCC (BioGRID) [PMID 20434207]; DDRGK1 (BioGRID) [PMID 32807901]; DDX18 (BioGRID) [PMID 26344197]; DDX24 (BioGRID) [PMID 26344197, 35864588]; DDX39B (BioGRID) [PMID 35271311]; DDX3X (IntAct) [PMID 15047060]; DDX5 (IntAct) [PMID 15047060, 26184334]; DDX6 (IntAct/BioGRID) [PMID 26184334, 35271311]; DHRS2 (IntAct) [PMID 15047060]; DICER1 (IntAct) [PMID 21858095]; DKC1 (BioGRID) [PMID 26344197]; DMWD (IntAct) [PMID 32814053]; DNAJC2 (BioGRID) [PMID 35271311]; DOT1L (BioGRID) [PMID 35850772]; DR1 (IntAct) [PMID 32814053]; DRG1 (BioGRID) [PMID 35271311]; DUX4 (IntAct/BioGRID) [PMID 26816005]; DUX4L9 (BioGRID) [PMID 26816005]; DYRK2 (IntAct) [PMID 32707033]; ECT2 (BioGRID) [PMID 31586073]; EDC3 (IntAct) [PMID 26184334]; EDC4 (IntAct) [PMID 26184334]; EED (BioGRID) [PMID 24457600]; EEF1A1 (BioGRID) [PMID 22939629, 26344197]; EEF1B2 (IntAct) [PMID 15047060].
RPS4X interacts with EEF2 (BioGRID/HPRD) [PMID 16263121, 22939629]; EFTUD2 (BioGRID) [PMID 28515276]; EGFR (IntAct) [PMID 24189400]; EIF2S3 (BioGRID) [PMID 26344197, 35271311]; EIF3B (IntAct/BioGRID) [PMID 15047060, 35271311]; EIF3C (IntAct/BioGRID) [PMID 15047060, 22939629]; EIF3CL (BioGRID) [PMID 22863883]; EIF3D (IntAct/BioGRID) [PMID 15047060, 22863883]; EIF3E (IntAct/BioGRID) [PMID 15047060, 26496610]; EIF3G (BioGRID) [PMID 35271311]; EIF3H (HPRD) [PMID 16263121]; EIF3I (IntAct) [PMID 15047060]; EIF3K (IntAct) [PMID 15047060]; EIF3L (BioGRID) [PMID 22863883]; EIF3M (IntAct/HPRD) [PMID 15047060, 16263121]; EIF4A1 (BioGRID) [PMID 35271311]; EIF4A2 (IntAct) [PMID 15047060]; EIF4B (BioGRID) [PMID 29228324]; EIF4ENIF1 (IntAct) [PMID 26184334]; EIF5 (BioGRID) [PMID 35271311]; EIF6 (BioGRID) [PMID 22939629, 26344197]; EMC9 (BioGRID) [PMID 35271311]; ENO1 (IntAct) [PMID 15047060]; ENY2 (BioGRID) [PMID 35271311]; EPHB1 (IntAct) [PMID 31585087].
RPS4X interacts with ERBB2 (IntAct) [PMID 31585087]; ESR1 (IntAct/BioGRID) [PMID 20308691, 21182203, 21182205, 25604459]; ESR2 (IntAct/BioGRID) [PMID 21182203, 25604459]; EXOSC1 (IntAct/BioGRID) [PMID 26496610]; EXOSC4 (IntAct/BioGRID) [PMID 26496610]; EZH2 (BioGRID) [PMID 36517590]; FAF1 (BioGRID) [PMID 28443643]; FANCD2 (BioGRID) [PMID 31180492]; FARSB (IntAct) [PMID 15047060]; FASN (HPRD) [PMID 16263121]; FAU (IntAct/BioGRID) [PMID 22863883, 25901680, 29143818]; FBL (BioGRID) [PMID 22939629]; FBP1 (BioGRID) [PMID 32041737]; FBXO6 (BioGRID) [PMID 22268729]; FBXW7 (BioGRID) [PMID 33658012]; FGD5 (BioGRID) [PMID 33762435]; FGFBP1 (BioGRID) [PMID 33961781]; FGFR1 (IntAct) [PMID 31585087]; FGFR3 (IntAct) [PMID 32814053]; FLG2 (IntAct) [PMID 26184334]; FLNA (HPRD) [PMID 16263121]; FLT3 (IntAct) [PMID 31585087]; FN1 (BioGRID) [PMID 19738201]; FOLR1 (BioGRID) [PMID 34185411]; FUS (IntAct) [PMID 27460707].
RPS4X interacts with FZR1 (BioGRID) [PMID 33306668]; G3BP1 (BioGRID) [PMID 35271311]; G3BP2 (BioGRID) [PMID 35271311]; GABARAP (IntAct) [PMID 20562859]; GABARAPL1 (IntAct) [PMID 20562859]; GABARAPL2 (IntAct) [PMID 20562859]; GAN (BioGRID) [PMID 26460568]; GAPDH (IntAct/HPRD) [PMID 15047060, 16263121]; GAR1 (BioGRID) [PMID 22939629]; GGPS1 (IntAct/BioGRID) [PMID 28514442]; GNAI2 (IntAct/HPRD) [PMID 15047060, 16263121]; GNB2 (BioGRID) [PMID 37689310]; GNL3 (BioGRID) [PMID 22939629, 26344197]; GRHL1 (IntAct) [PMID 35013237]; GRIN2C (IntAct) [PMID 32814053]; GSN (IntAct) [PMID 32814053]; GSPT1 (BioGRID) [PMID 35271311]; GTF2B (IntAct) [PMID 32814053]; GTF3C3 (IntAct) [PMID 32814053]; H1-4 (BioGRID) [PMID 33961781]; H2AC1 (BioGRID) [PMID 22939629]; H2AC7 (BioGRID) [PMID 22939629]; H2BC10 (IntAct) [PMID 15047060]; H2BC4 (IntAct) [PMID 15047060]; H2BC6 (IntAct) [PMID 15047060].
RPS4X interacts with H2BC7 (IntAct) [PMID 15047060]; H2BC8 (IntAct) [PMID 15047060]; H4C1 (BioGRID) [PMID 30804502]; H4C11 (BioGRID) [PMID 30804502]; H4C12 (BioGRID) [PMID 30804502]; H4C13 (BioGRID) [PMID 30804502]; H4C14 (BioGRID) [PMID 30804502]; H4C15 (BioGRID) [PMID 30804502]; H4C16 (BioGRID) [PMID 30804502]; H4C2 (BioGRID) [PMID 30804502]; H4C3 (BioGRID) [PMID 30804502]; H4C4 (BioGRID) [PMID 30804502]; H4C5 (BioGRID) [PMID 30804502]; H4C6 (BioGRID) [PMID 30804502]; H4C8 (BioGRID) [PMID 30804502]; H4C9 (BioGRID) [PMID 30804502]; HDAC5 (BioGRID) [PMID 21081666]; HDAC6 (BioGRID) [PMID 35676659]; HECTD3 (IntAct/BioGRID) [PMID 26186194, 28514442, 33961781]; HEXIM1 (BioGRID) [PMID 29845934]; HMGB1 (IntAct/BioGRID) [PMID 29721183]; HMGB2 (BioGRID) [PMID 35271311]; HNRNPA1 (IntAct) [PMID 15047060, 26184334]; HNRNPA2B1 (IntAct) [PMID 15047060, 26184334]; HNRNPA3 (IntAct) [PMID 26184334].
RPS4X interacts with HNRNPD (IntAct) [PMID 15047060]; HNRNPH1 (IntAct/BioGRID) [PMID 15047060, 35271311]; HNRNPH2 (IntAct) [PMID 26184334]; HNRNPH3 (IntAct/BioGRID/HPRD) [PMID 16169070]; HNRNPK (IntAct) [PMID 16518874]; HNRNPM (BioGRID) [PMID 22939629]; HNRNPU (IntAct/BioGRID) [PMID 22939629, 26496610]; HSF1 (BioGRID) [PMID 36339263]; HSP90AA1 (IntAct/BioGRID) [PMID 15047060, 16263121]; HSP90AB1 (IntAct/BioGRID/HPRD) [PMID 15047060, 16263121]; HSPA1A (HPRD) [PMID 16263121]; HSPA1B (HPRD) [PMID 16263121]; HSPA5 (BioGRID) [PMID 36042349]; HSPA8 (IntAct/BioGRID) [PMID 15047060, 22939629, 26344197]; HSPD1 (IntAct) [PMID 15047060]; HSPH1 (HPRD) [PMID 16263121]; HUWE1 (BioGRID) [PMID 25147182]; IARS2 (HPRD) [PMID 16263121]; ICAM1 (BioGRID) [PMID 23463506]; IFI16 (BioGRID) [PMID 31665637]; IGF1R (BioGRID) [PMID 27684187]; IGF2BP1 (BioGRID) [PMID 35271311]; IGF2BP3 (BioGRID) [PMID 35031058]; IGSF8 (BioGRID) [PMID 23463506]; ILF2 (BioGRID) [PMID 22939629].
RPS4X interacts with ILF3 (BioGRID) [PMID 22939629, 35271311]; INS (BioGRID) [PMID 32457219]; ITFG1 (BioGRID) [PMID 25437307]; ITGA4 (BioGRID) [PMID 22623428]; JUN (IntAct) [PMID 25609649]; KBTBD4 (BioGRID) [PMID 33417871]; KCTD12 (BioGRID) [PMID 33961781]; KIF14 (BioGRID) [PMID 31586073]; KIF20A (BioGRID) [PMID 31586073]; KIF23 (BioGRID) [PMID 31586073]; KPNB1 (IntAct) [PMID 15047060]; KRAS (BioGRID) [PMID 27684187]; KRR1 (BioGRID) [PMID 26344197]; KRT17 (BioGRID) [PMID 29859926]; LARP1 (BioGRID) [PMID 22863883]; LARP7 (BioGRID) [PMID 26725010, 29845934]; LCK (IntAct) [PMID 15047060]; LDHA (HPRD) [PMID 16263121]; LGALS3BP (BioGRID) [PMID 23443559]; LGALS9 (BioGRID) [PMID 31995728]; LIN28A (IntAct) [PMID 34816099]; LMNA (IntAct) [PMID 32814053]; LOXL2 (BioGRID) [PMID 31409639]; LRPPRC (IntAct) [PMID 15047060]; LRRC46 (BioGRID) [PMID 33961781].
RPS4X interacts with LRRC59 (BioGRID) [PMID 32788342]; LRRK2 (IntAct) [PMID 31046837]; LSM12 (IntAct) [PMID 26184334]; LSM14A (IntAct) [PMID 26184334]; LSM2 (IntAct) [PMID 26184334]; LUC7L2 (BioGRID) [PMID 22939629]; MAGEA10 (IntAct/BioGRID) [PMID 26186194, 28514442, 33961781]; MAP1B (IntAct) [PMID 26184334]; MAP1LC3A (IntAct) [PMID 20562859]; MAP1LC3B (IntAct) [PMID 20562859]; MAP3K1 (IntAct) [PMID 14743216]; MAP3K14 (IntAct) [PMID 14743216]; MAPT (IntAct) [PMID 26269332]; MATR3 (BioGRID) [PMID 29511296]; MBD6 (BioGRID) [PMID 36180891]; MCM2 (IntAct/BioGRID/HPRD) [PMID 16169070, 25963833]; MCRIP1 (IntAct) [PMID 26184334]; MCRIP2 (IntAct) [PMID 26184334]; MDH1 (HPRD) [PMID 16263121]; MEN1 (BioGRID) [PMID 35850772]; MEPCE (BioGRID) [PMID 17643375, 29845934]; METAP2 (BioGRID) [PMID 35271311]; METTL14 (IntAct/BioGRID) [PMID 29507755]; MEX3C (IntAct) [PMID 22863774]; MICALL2 (BioGRID) [PMID 36307841].
RPS4X interacts with MKRN1 (BioGRID) [PMID 31640799]; MME (IntAct) [PMID 15047060]; MOSPD2 (IntAct) [PMID 29858488]; MTF1 (BioGRID) [PMID 28416769]; MTHFD1 (HPRD) [PMID 16263121]; MYC (BioGRID) [PMID 29467282, 35013218, 36424410]; MYCN (BioGRID) [PMID 35013218]; MYG1 (HPRD) [PMID 16263121]; MYH9 (HPRD) [PMID 16263121]; MYL12A (IntAct) [PMID 15047060]; MYL6 (IntAct) [PMID 15047060]; MYO6 (IntAct) [PMID 29293066]; NANS (HPRD) [PMID 16263121]; NAP1L1 (BioGRID) [PMID 22939629]; NCAPH (BioGRID) [PMID 35271311]; NCBP1 (IntAct) [PMID 32960270]; NCBP2 (IntAct) [PMID 32960270]; NCBP3 (IntAct) [PMID 32960270]; NCL (IntAct/BioGRID) [PMID 15047060, 22939629, 27049334, 35271311]; NDN (BioGRID) [PMID 32529326]; NEDD1 (BioGRID) [PMID 23443559]; NEDD8 (IntAct/BioGRID) [PMID 18274552, 21145461]; NEIL1 (BioGRID) [PMID 33961781]; NEK4 (IntAct/BioGRID) [PMID 25798074]; NF2 (BioGRID) [PMID 26549023].
RPS4X interacts with NFKB1 (IntAct) [PMID 25609649]; NFKB2 (IntAct) [PMID 14743216]; NFX1 (BioGRID) [PMID 31059266]; NGB (BioGRID) [PMID 31405213]; NLE1 (BioGRID) [PMID 37689310]; NOL6 (BioGRID) [PMID 26344197]; NOLC1 (BioGRID) [PMID 22939629]; NOP2 (BioGRID) [PMID 22939629]; NOP56 (IntAct/BioGRID) [PMID 12777385, 22939629, 26496610]; NOP58 (BioGRID) [PMID 22939629]; NOS2 (BioGRID) [PMID 23438482]; NOTCH2 (BioGRID) [PMID 33961781]; NPM1 (IntAct/BioGRID) [PMID 15047060, 22939629, 26496610]; NR2C2 (BioGRID) [PMID 30463901]; NTRK1 (BioGRID) [PMID 25921289]; NUFIP2 (IntAct) [PMID 26184334]; NUMA1 (HPRD) [PMID 16263121]; NUP155 (BioGRID) [PMID 34079125]; OBSL1 (BioGRID) [PMID 24711643]; OGT (BioGRID) [PMID 32994395]; PABPC1 (IntAct/BioGRID) [PMID 22939629, 26184334, 26344197]; PABPC3 (IntAct) [PMID 26184334]; PAGE4 (BioGRID) [PMID 32698014]; PAK4 (IntAct) [PMID 29100370]; PAN2 (BioGRID) [PMID 23398456].
RPS4X interacts with PANX1 (BioGRID) [PMID 34079125]; PCBP1 (BioGRID) [PMID 27684187, 35102251]; PDE4B (BioGRID) [PMID 34039624]; PDZD8 (BioGRID) [PMID 35271311]; PEX3 (BioGRID) [PMID 34079125]; PFN1 (BioGRID) [PMID 35271311]; PGK1 (HPRD) [PMID 16263121]; PHB1 (IntAct/BioGRID) [PMID 15047060, 19725029, 27025967]; PIAS1 (BioGRID) [PMID 34537242]; PIH1D1 (BioGRID) [PMID 28515276]; PKM (HPRD) [PMID 16263121]; PLEKHA4 (BioGRID) [PMID 31091453]; POU2F1 (BioGRID) [PMID 27465491]; PPARG (BioGRID) [PMID 30699358]; PPIE (BioGRID) [PMID 27684187]; PPP1CA (BioGRID) [PMID 29669786]; PPP1CC (BioGRID) [PMID 30344098]; PPP2R2B (IntAct) [PMID 19156129]; PRC1 (BioGRID) [PMID 31586073]; PRKAB2 (IntAct) [PMID 24625528]; PRKDC (HPRD) [PMID 16263121]; PRKN (BioGRID) [PMID 32929329, 35256949, 35509820]; PRMT1 (BioGRID) [PMID 34728620]; PRPF8 (BioGRID) [PMID 28515276]; PSAP (IntAct) [PMID 26370502].
RPS4X interacts with PSAT1 (HPRD) [PMID 16263121]; PSMB5 (HPRD) [PMID 16263121]; PSMD9 (BioGRID) [PMID 34077860]; PSPC1 (BioGRID) [PMID 35271311]; PTBP3 (IntAct) [PMID 22575643]; PTEN (BioGRID) [PMID 18307411, 26561776, 31685992]; PTPN11 (IntAct) [PMID 31585087]; PYM1 (BioGRID) [PMID 22863883]; RACK1 (IntAct/BioGRID) [PMID 15047060, 25901680, 29143818, 35271311]; RAD21 (BioGRID) [PMID 22145905]; RAD51 (IntAct/BioGRID) [PMID 24981860]; RAN (IntAct) [PMID 15047060, 32814053]; RANBP9 (BioGRID) [PMID 34383978]; RARA (BioGRID) [PMID 22939629, 26496610]; RB1CC1 (BioGRID) [PMID 34226595]; RBBP7 (BioGRID) [PMID 37689310]; RBM39 (BioGRID) [PMID 28302793, 35271311]; RBM42 (BioGRID) [PMID 35271311]; RBM45 (IntAct/BioGRID) [PMID 26979993]; RBM8A (BioGRID) [PMID 35271311]; RC3H1 (BioGRID) [PMID 30209976]; RC3H2 (BioGRID) [PMID 30209976]; RCHY1 (BioGRID) [PMID 34091597]; RECQL4 (BioGRID) [PMID 29229926]; REST (BioGRID) [PMID 27976729].
RPS4X interacts with RIN3 (BioGRID) [PMID 32552912]; RIOK1 (BioGRID) [PMID 21081503]; RIOK3 (BioGRID) [PMID 35271311]; RNF113A (BioGRID) [PMID 35819319]; RNF144A (BioGRID) [PMID 29212245]; RNF8 (BioGRID) [PMID 35831895]; RPL10 (IntAct/BioGRID) [PMID 22939629, 26344197, 26496610]; RPL10A (IntAct/BioGRID) [PMID 22939629, 25901680, 26344197, 29143818]; RPL10L (IntAct/BioGRID) [PMID 22939629, 25901680, 29143818]; RPL11 (IntAct/BioGRID) [PMID 15047060, 22939629, 25901680, 26344197, 29143818, 35271311]; RPL12 (BioGRID) [PMID 22939629, 26344197]; RPL13 (IntAct/BioGRID) [PMID 22939629, 25901680, 26344197, 29143818, 35271311]; RPL13A (IntAct/BioGRID) [PMID 25901680, 26184334, 26344197, 29143818]; RPL14 (IntAct/BioGRID) [PMID 22939629, 25901680, 26184334, 26344197, 29143818]; RPL15 (IntAct/BioGRID) [PMID 22939629, 25901680, 26344197, 29143818]; RPL17 (IntAct/BioGRID) [PMID 22939629, 25901680, 26344197, 29143818]; RPL18 (IntAct/BioGRID) [PMID 15047060, 22939629, 25901680, 26344197, 29143818]; RPL18A (IntAct/BioGRID) [PMID 22939629, 25901680, 26344197, 29143818]; RPL19 (IntAct/BioGRID) [PMID 22939629, 25901680, 26344197, 29143818, 35271311]; RPL21 (IntAct/BioGRID) [PMID 22939629, 25901680, 26344197, 29143818]; RPL22 (IntAct/BioGRID) [PMID 15047060, 22939629, 25901680, 26344197, 29143818]; RPL23 (IntAct/BioGRID) [PMID 22939629, 25901680, 26344197, 29143818]; RPL23A (IntAct/BioGRID) [PMID 22939629, 25901680, 26344197, 29143818]; RPL24 (IntAct/BioGRID) [PMID 22939629, 25901680, 26184334, 26344197, 29143818]; RPL26 (IntAct/BioGRID) [PMID 25901680, 26344197, 29143818].
RPS4X interacts with RPL27 (IntAct/BioGRID) [PMID 22939629, 25901680, 26344197, 29143818]; RPL27A (IntAct/BioGRID) [PMID 22939629, 25901680, 26344197, 29143818]; RPL28 (IntAct) [PMID 25901680, 29143818]; RPL29 (IntAct/BioGRID) [PMID 25901680, 26184334, 26344197, 29143818]; RPL3 (IntAct/BioGRID) [PMID 22939629, 25901680, 26344197, 29143818]; RPL30 (IntAct/BioGRID) [PMID 22939629, 25901680, 26344197, 29143818]; RPL31 (IntAct/BioGRID) [PMID 22939629, 25901680, 26344197, 29143818]; RPL32 (IntAct/BioGRID) [PMID 22939629, 25901680, 26344197, 29143818]; RPL34 (IntAct) [PMID 25901680, 29143818]; RPL35 (IntAct/BioGRID) [PMID 25901680, 26344197, 29143818]; RPL35A (IntAct/BioGRID) [PMID 25901680, 26344197, 29143818]; RPL36 (IntAct/BioGRID) [PMID 22939629, 25901680, 26344197, 29143818]; RPL36A (IntAct) [PMID 25901680, 29143818]; RPL37 (IntAct) [PMID 25901680, 29143818]; RPL37A (IntAct/BioGRID) [PMID 22939629, 25901680, 26344197, 29143818]; RPL38 (IntAct/BioGRID) [PMID 25901680, 26344197, 29143818]; RPL39 (IntAct/BioGRID) [PMID 25901680, 26344197, 29143818]; RPL4 (IntAct/BioGRID) [PMID 22939629, 25901680, 26344197, 29143818, 35271311]; RPL41 (IntAct) [PMID 25901680, 29143818]; RPL5 (IntAct/BioGRID/HPRD) [PMID 16263121, 22939629, 25901680, 26344197, 29143818, 35271311]; RPL6 (IntAct/BioGRID) [PMID 22939629, 25901680, 26344197, 29143818]; RPL7 (IntAct/BioGRID/HPRD) [PMID 15047060, 16263121, 22939629, 25901680, 26184334, 26344197 and 1 more]; RPL7A (IntAct/BioGRID) [PMID 15047060, 22939629, 25901680, 26344197, 29143818]; RPL8 (IntAct/BioGRID) [PMID 22939629, 25901680, 26344197, 29143818]; RPL9 (IntAct/BioGRID) [PMID 22939629, 25901680, 26344197, 29143818].
RPS4X interacts with RPL9P7 (IntAct/BioGRID) [PMID 22939629, 25901680, 26344197, 29143818]; RPL9P8 (IntAct/BioGRID) [PMID 22939629, 25901680, 26344197, 29143818]; RPLP0 (IntAct/BioGRID/HPRD) [PMID 15047060, 16263121, 22939629, 26344197]; RPLP0P6 (BioGRID) [PMID 22939629]; RPLP1 (IntAct/BioGRID) [PMID 15047060, 22939629, 26344197]; RPLP2 (BioGRID) [PMID 22939629, 26344197]; RPN2 (BioGRID) [PMID 34079125]; RPS10 (IntAct/BioGRID) [PMID 6188845, 15047060, 22863883, 22939629, 25901680, 26344197 and 2 more]; RPS10P5 (BioGRID) [PMID 22939629]; RPS11 (IntAct/BioGRID) [PMID 6188845, 22863883, 22939629, 25901680, 26344197, 29143818 and 1 more]; RPS12 (IntAct/BioGRID) [PMID 6188845, 15047060, 22863883, 22939629, 26344197, 29143818]; RPS13 (IntAct/BioGRID) [PMID 6188845, 15047060, 22863883, 22939629, 25901680, 26184334 and 2 more]; RPS14 (IntAct/BioGRID) [PMID 6188845, 22863883, 22939629, 25901680, 26344197, 29143818]; RPS15 (IntAct/BioGRID) [PMID 6188845, 25901680, 29143818]; RPS15A (IntAct/BioGRID) [PMID 22863883, 22939629, 25901680, 26344197, 29143818]; RPS16 (IntAct/BioGRID) [PMID 6188845, 22863883, 22939629, 25901680, 26344197, 29143818 and 1 more]; RPS17 (IntAct/BioGRID) [PMID 6188845, 22939629, 25901680, 29143818]; RPS18 (IntAct/BioGRID) [PMID 6188845, 15047060, 22863883, 25901680, 26344197, 29143818]; RPS19 (IntAct/BioGRID) [PMID 6188845, 15047060, 22863883, 22939629, 25901680, 26344197 and 2 more]; RPS2 (IntAct/BioGRID) [PMID 6188845, 22863883, 22939629, 25901680, 26344197, 29143818]; RPS20 (IntAct/BioGRID) [PMID 6188845, 22863883, 22939629, 25901680, 26344197, 29143818]; RPS21 (IntAct/BioGRID) [PMID 6188845, 22863883, 22939629, 25901680, 29143818]; RPS23 (IntAct/BioGRID) [PMID 22863883, 22939629, 25901680, 26344197, 29143818]; RPS24 (IntAct/BioGRID) [PMID 15047060, 22863883, 22939629, 25901680, 29143818]; RPS25 (IntAct/BioGRID) [PMID 22863883, 22939629, 25901680, 26344197, 29143818].
RPS4X interacts with RPS26 (IntAct/BioGRID) [PMID 22863883, 22939629, 25901680, 26344197, 29143818]; RPS27 (IntAct/BioGRID) [PMID 22863883, 25901680, 26344197, 29143818]; RPS27A (IntAct/BioGRID) [PMID 22939629, 25901680, 26344197, 29143818]; RPS27L (BioGRID) [PMID 22939629]; RPS28 (IntAct/BioGRID) [PMID 22863883, 22939629, 25901680, 29143818]; RPS29 (IntAct/BioGRID) [PMID 22863883, 25901680, 29143818]; RPS3 (IntAct/BioGRID) [PMID 6188845, 22863883, 22939629, 25901680, 26184334, 26344197 and 1 more]; RPS3A (IntAct/BioGRID/HPRD) [PMID 15047060, 16263121, 22863883, 22939629, 25901680, 26344197 and 2 more]; RPS5 (IntAct/BioGRID) [PMID 6188845, 22863883, 22939629, 25901680, 26344197, 29143818]; RPS6 (IntAct/BioGRID/HPRD) [PMID 6188845, 16263121, 22863883, 22939629, 25901680, 26344197 and 3 more]; RPS6KB2 (BioGRID) [PMID 25324306]; RPS7 (IntAct/BioGRID) [PMID 6188845, 15047060, 22863883, 22939629, 25901680, 26344197 and 1 more]; RPS8 (IntAct/BioGRID) [PMID 6188845, 15047060, 22863883, 22939629, 25901680, 26184334 and 3 more]; RPS9 (IntAct/BioGRID) [PMID 6188845, 15047060, 22863883, 25901680, 26344197, 29143818]; RPSA (IntAct/BioGRID/HPRD) [PMID 15047060, 16263121, 22863883, 22939629, 25901680, 26344197 and 1 more]; RPSA2 (BioGRID) [PMID 33961781]; RPTOR (BioGRID) [PMID 25940091]; RRP1B (IntAct) [PMID 20926688]; RRS1 (BioGRID) [PMID 22939629]; RTCB (BioGRID) [PMID 35271311]; RUFY1 (BioGRID) [PMID 36282215]; RUVBL2 (BioGRID) [PMID 17643375]; S100A2 (BioGRID) [PMID 33961781]; SEC61B (BioGRID) [PMID 35271311]; SENP3 (BioGRID) [PMID 18259216].
RPS4X interacts with SERF2 (HPRD) [PMID 16263121]; SH3BGRL (BioGRID) [PMID 34870550]; SH3GLB1 (IntAct) [PMID 32814053]; SIRT7 (BioGRID) [PMID 22586326]; SKI (BioGRID) [PMID 25670202]; SLC25A1 (BioGRID) [PMID 26344197]; SLC25A5 (BioGRID) [PMID 22939629]; SLX4 (BioGRID) [PMID 37071664]; SMU1 (BioGRID) [PMID 37689310]; SMURF1 (BioGRID) [PMID 23184937]; SNAI1 (BioGRID) [PMID 29331416]; SNCA (BioGRID) [PMID 36634849]; SNRNP70 (BioGRID) [PMID 29802200]; SNU13 (BioGRID) [PMID 22939629]; SOX2 (BioGRID) [PMID 21280222]; SPDL1 (BioGRID) [PMID 30258100]; SPOP (BioGRID) [PMID 32905556]; SPRED1 (IntAct) [PMID 32814053]; SPRTN (BioGRID) [PMID 33567341]; SPTAN1 (HPRD) [PMID 16263121]; SRP14 (BioGRID) [PMID 22939629, 35271311]; SRP19 (BioGRID) [PMID 35271311]; SRP68 (BioGRID) [PMID 35271311]; SRP72 (BioGRID) [PMID 35271311]; SRP9 (BioGRID) [PMID 35271311].
RPS4X interacts with SRRM2 (IntAct) [PMID 26184334]; SRSF6 (BioGRID) [PMID 33961781]; SSB (BioGRID) [PMID 35271311]; SSRP1 (IntAct/BioGRID) [PMID 15047060, 35271311]; STAU1 (IntAct/BioGRID) [PMID 15121898, 23125841, 30948266]; STIP1 (BioGRID) [PMID 33239621]; STK4 (IntAct) [PMID 23386615]; SUMO2 (BioGRID) [PMID 32786267]; TARDBP (BioGRID) [PMID 20020773]; TCP1 (HPRD) [PMID 16263121]; TFCP2 (BioGRID) [PMID 31501420]; TGFB1 (BioGRID) [PMID 27684187]; TIPARP (BioGRID) [PMID 35439318]; TLE2 (BioGRID) [PMID 37689310]; TMPO (BioGRID) [PMID 28902428]; TNF (BioGRID) [PMID 27545878]; TNPO1 (IntAct) [PMID 15047060]; TOP2A (BioGRID) [PMID 35271311]; TP53 (BioGRID) [PMID 25144556, 31152661]; TPM3 (HPRD) [PMID 16263121]; TPT1 (IntAct/BioGRID) [PMID 27607350, 35271311]; TRDN (BioGRID) [PMID 33961781]; TRIM24 (BioGRID) [PMID 35803934]; TRIM25 (BioGRID) [PMID 29117863]; TRIM28 (BioGRID) [PMID 29955894].
RPS4X interacts with TRIM29 (BioGRID) [PMID 26381412]; TRIM31 (BioGRID) [PMID 34650049]; TRIM54 (IntAct) [PMID 31391242]; TRIM55 (IntAct/BioGRID) [PMID 31391242]; TRIM63 (IntAct/BioGRID) [PMID 31391242]; TRIM67 (BioGRID) [PMID 36215168]; TRIP4 (BioGRID) [PMID 27684187]; TSR1 (BioGRID) [PMID 22863883, 22939629, 35271311]; TUBA1A (IntAct) [PMID 15047060]; TUBB (IntAct) [PMID 15047060]; TUBB2B (BioGRID) [PMID 26344197]; TUBG1 (BioGRID) [PMID 23443559]; TUBGCP3 (BioGRID) [PMID 23443559]; U2AF1 (BioGRID) [PMID 22939629]; UBA1 (HPRD) [PMID 16263121]; UBA52 (IntAct/BioGRID) [PMID 25901680, 26344197, 29143818]; UBB (IntAct/BioGRID) [PMID 15047060, 26344197]; UBC (BioGRID) [PMID 26344197]; UBE2M (BioGRID) [PMID 28581483]; UBL4A (BioGRID) [PMID 23246001]; UCHL1 (BioGRID) [PMID 32120844]; UFL1 (BioGRID) [PMID 32807901]; USP1 (BioGRID) [PMID 34154657]; USP14 (BioGRID) [PMID 30425250]; USP15 (BioGRID) [PMID 32671073].
RPS4X interacts with USP7 (BioGRID) [PMID 36243803]; VCAM1 (IntAct/BioGRID) [PMID 19738201, 22623428]; VCP (BioGRID) [PMID 23443559, 35562734]; VDAC1 (IntAct) [PMID 15047060]; VDAC2 (IntAct) [PMID 15047060]; VDAC3 (IntAct) [PMID 15047060]; VIM (IntAct) [PMID 15047060]; VIRMA (BioGRID) [PMID 29507755]; VRK1 (BioGRID) [PMID 28927264]; WAS (HPRD) [PMID 11721045]; WDR5 (BioGRID) [PMID 33022573]; WDR77 (BioGRID) [PMID 28977470]; WSB2 (BioGRID) [PMID 37689310]; WWP2 (BioGRID) [PMID 31048545]; XPO1 (BioGRID/HPRD) [PMID 16263121, 26673895]; XRN1 (BioGRID) [PMID 26344197]; YAP1 (BioGRID) [PMID 25796446, 27684187, 31501420]; YBX1 (IntAct) [PMID 15047060, 22118625]; YWHAE (IntAct) [PMID 26184334]; YWHAZ (BioGRID) [PMID 29530978]; ZBTB1 (BioGRID) [PMID 24657165]; ZC3H18 (IntAct) [PMID 29298432]; ZEB1 (BioGRID) [PMID 34462429]; ZFP36L2 (BioGRID) [PMID 29449217]; ZNRD2 (IntAct/BioGRID) [PMID 28514442, 33961781].
RPS4X interacts with ZRANB1 (BioGRID) [PMID 35944360]; ZZEF1 (IntAct/BioGRID) [PMID 26186194, 28514442, 33961781].
RPS4X is in a complex with FAU (CORUM) [PMID 14681386, 15883184]; RPL10 (CORUM) [PMID 14681386]; RPL10A (CORUM) [PMID 14681386]; RPL11 (CORUM) [PMID 14681386]; RPL12 (CORUM) [PMID 14681386]; RPL13 (CORUM) [PMID 14681386]; RPL13A (CORUM) [PMID 14681386]; RPL14 (CORUM) [PMID 14681386]; RPL15 (CORUM) [PMID 14681386]; RPL17 (CORUM) [PMID 14681386]; RPL18 (CORUM) [PMID 14681386]; RPL18A (CORUM) [PMID 14681386]; RPL19 (CORUM) [PMID 14681386]; RPL21 (CORUM) [PMID 14681386]; RPL22 (CORUM) [PMID 14681386]; RPL23 (CORUM) [PMID 14681386]; RPL23A (CORUM) [PMID 14681386]; RPL24 (CORUM) [PMID 14681386]; RPL26 (CORUM) [PMID 14681386]; RPL27 (CORUM) [PMID 14681386]; RPL27A (CORUM) [PMID 14681386]; RPL28 (CORUM) [PMID 14681386]; RPL29 (CORUM) [PMID 14681386]; RPL3 (CORUM) [PMID 14681386]; RPL30 (CORUM) [PMID 14681386].
RPS4X is in a complex with RPL31 (CORUM) [PMID 14681386]; RPL32 (CORUM) [PMID 14681386]; RPL34 (CORUM) [PMID 14681386]; RPL35 (CORUM) [PMID 14681386]; RPL35A (CORUM) [PMID 14681386]; RPL36 (CORUM) [PMID 14681386]; RPL36A (CORUM) [PMID 14681386]; RPL37 (CORUM) [PMID 14681386]; RPL37A (CORUM) [PMID 14681386]; RPL38 (CORUM) [PMID 14681386]; RPL39 (CORUM) [PMID 14681386]; RPL4 (CORUM) [PMID 14681386]; RPL41 (CORUM) [PMID 14681386]; RPL5 (CORUM) [PMID 14681386]; RPL6 (CORUM) [PMID 14681386]; RPL7 (CORUM) [PMID 14681386]; RPL7A (CORUM) [PMID 14681386]; RPL8 (CORUM) [PMID 14681386]; RPL9 (CORUM) [PMID 14681386]; RPL9P7 (CORUM) [PMID 14681386]; RPL9P8 (CORUM) [PMID 14681386]; RPLP0 (CORUM) [PMID 14681386]; RPLP1 (CORUM) [PMID 14681386]; RPLP2 (CORUM) [PMID 14681386]; RPS10 (CORUM) [PMID 14681386, 15883184].
RPS4X is in a complex with RPS11 (CORUM) [PMID 14681386, 15883184]; RPS12 (CORUM) [PMID 14681386, 15883184]; RPS13 (CORUM) [PMID 14681386, 15883184]; RPS14 (CORUM) [PMID 14681386, 15883184]; RPS15 (CORUM) [PMID 14681386, 15883184]; RPS15A (CORUM) [PMID 14681386, 15883184]; RPS16 (CORUM) [PMID 14681386, 15883184]; RPS17 (CORUM) [PMID 14681386, 15883184]; RPS18 (CORUM) [PMID 14681386, 15883184]; RPS19 (CORUM) [PMID 14681386, 15883184]; RPS2 (CORUM) [PMID 14681386, 15883184]; RPS20 (CORUM) [PMID 14681386, 15883184]; RPS21 (CORUM) [PMID 14681386, 15883184]; RPS23 (CORUM) [PMID 14681386, 15883184]; RPS24 (CORUM) [PMID 14681386, 15883184]; RPS25 (CORUM) [PMID 14681386, 15883184]; RPS26 (CORUM) [PMID 14681386, 15883184]; RPS27 (CORUM) [PMID 14681386]; RPS27A (CORUM) [PMID 14681386, 15883184]; RPS28 (CORUM) [PMID 14681386, 15883184]; RPS29 (CORUM) [PMID 14681386, 15883184]; RPS3 (CORUM) [PMID 14681386, 15883184]; RPS3A (CORUM) [PMID 14681386, 15883184]; RPS4Y1 (CORUM) [PMID 14681386]; RPS5 (CORUM) [PMID 14681386, 15883184].
RPS4X is in a complex with RPS6 (CORUM) [PMID 14681386, 15883184]; RPS7 (CORUM) [PMID 14681386, 15883184]; RPS8 (CORUM) [PMID 14681386, 15883184]; RPS9 (CORUM) [PMID 14681386, 15883184]; RPSA (CORUM) [PMID 14681386, 15883184]; UBA52 (CORUM) [PMID 14681386].